# OPM2

Organism: Homo sapiens
Source: Harmonizome dataset CCLE Cell Line Gene Mutation Profiles
Set type: cell line
Association: gene-cell line associations by mutation of gene in cell line
Measurement: gene mutation by hybrid capture sequencing

Genes (105):
AAK1 ADAM22 ADAM28 ADAMTS18 ADGRG4 AKAP12 ALPK1 ASPH AURKC CACNB2 CCDC50 CD44 CDK11B CDKL2 CEP43 CHD1 CHD9 CILK1 CLTCL1 DAPK1 DAPK3 EPHA6 EPS15 ETV5 EXT2
FASTK FBN2 FGFR3 FLI1 FMN2 FN1 FOXO4 FOXP1 GRIA3 GRIN2A GUCY2C HIF1A HNF1A HSP90B1 IL1A ILK ITGA7 ITGAV ITPR2 KLK7 KNL1 LRP1B MAML3 MAP2K1 MAP3K1
MAP3K14 MAP3K4 MAP3K5 MAP4K4 MATK MINK1 MLLT10 MSH6 MTUS2 MYH1 MYLK MYO3B NCAM1 NEK3 NFIA NFKBIA NPR1 NR1H2 NR1H3 NUP214 NUP98 OBSCN OMD PAX3 PAX5
PDIK1L PDZRN4 PIK3C2A PIK3C2G PMS1 PRKCB PRKDC PSEN1 RAD51 RAPGEF2 RBL1 RBPJ RECQL4 RIF1 RPS6KA5 RUNX1T1 SKP2 SMAD2 SMG1 TEC TLK1 TP53 TP63 TRADD TRIO
TRPM7 TTBK1 TTBK2 TTN VEGFC
